# TMX3

Organism: Homo sapiens
Source: miEAA, miRTarBase mature

microRNAs (21):
hsa-miR-106b-5p, hsa-miR-155-5p, hsa-miR-17-5p, hsa-miR-20a-5p, hsa-miR-20b-5p, hsa-miR-30c-2-3p, hsa-miR-3129-3p, hsa-miR-3146, hsa-miR-375-3p, hsa-miR-497-3p, hsa-miR-519d-3p, hsa-miR-548aa, hsa-miR-548ap-3p, hsa-miR-548as-3p, hsa-miR-548at-3p, hsa-miR-548ay-3p, hsa-miR-548t-3p, hsa-miR-5583-5p, hsa-miR-590-3p, hsa-miR-877-5p, hsa-miR-93-5p
